Organism: Canis lupus familiaris
Source: Gene Ontology annotations
Aspect: biological process
Evidence codes: IEA electronic annotation

Genes annotated directly: involved in, IEA (4):
- PDE2A (phosphodiesterase 2A)
- PDE3A (phosphodiesterase 3A)
- TGFB1 (transforming growth factor beta 1)
- TRPV4 (transient receptor potential cation channel subfamily V member 4)

Further genes annotated to more specific terms (6):
ANGPT1, APOE, OCLN, TJP1, TJP2, TJP3

GO term: positive regulation of vascular permeability
Any process that increases the extent to which blood vessels can be pervaded by fluid.
Identifier: GO:0043117
Synonyms: up regulation of vascular permeability; up-regulation of vascular permeability; upregulation of vascular permeability
Parent terms: is a regulation of vascular permeability
Child terms with annotated genes: positive regulation of transport across blood-brain barrier (1); positive regulation of blood-brain barrier permeability (5)
